Organism: Homo sapiens
Source: ChEA3 tissue library, colon
Content: genes co-expressed with the factor in samples of this tissue

Co-expressed genes (300):
RXRA, WDTC1, CTDSP2, APOBR, STIM1, EEIG1, FBXW4, RETREG2, CHMP4B, MARCHF8, HNRNPUL2, SAP30L, DENND1C, ELF4, PACSIN2, UBXN6, RNPEPL1, RPS6KA1, ZBTB22, PRKCD, MXD4, NUDT16, SEPHS2, PSKH1, MBD6,
N4BP1, ZER1, TPRG1L, NADK, CBX7, KLF13, EIF4E3, EHBP1L1, SSBP3, ARHGEF11, TNIP1, VPS26B, PGAP6, DGCR2, VAMP2, FAM53B, RAB5B, TLE5, THRA, TMEM94, NHERF1, MINK1, ACVR1B, MOB2, ATXN7L3,
TTC31, HLA-A, TAB2, PBXIP1, SLC25A23, SIDT2, SUN2, TXNIP, PTK2B, ERGIC1, ZFAND3, MAP3K11, MSL1, SLC35B3, DCAF11, TADA2B, LDLRAP1, FLOT1, RXRB, ADD1, ARHGAP27, USF2, CALCOCO1, CCNG2, PITPNM1,
CCNDBP1, RNF44, ITPK1, LRP10, ZDHHC7, CTDSP1, PLCL2, CTSZ, IL6R, ILRUN, ITM2B, PSD4, CCDC88C, CHMP3, ZNF592, NCK2, GRAMD4, EFHD2, CDIPT, VMA22, ZBTB7B, IFNGR2, HPS1, DNM2, C1orf115,
EIF4EBP2, RAB4B, STRADB, TMEM250, HECA, ANKRD13A, TINF2, CGN, JOSD1, PDCD4, OTUD5, PFKL, LFNG, CSK, EZH1, RASSF3, STK38, DAB2IP, GLYR1, PHF2, MLLT6, HLA-C, NBR1, RERE, VPS51,
NOP53, ANXA11, DGKQ, MGAT4B, SECTM1, ESRRA, VSIR, SLC9A8, GNA11, ATF6B, FBXW5, IL4R, CDKN1B, MAPK13, KIAA2013, TEF, UCK1, MOB3C, SLC9A1, HLA-E, SRC, GAB2, RARA, CIRBP, WASHC2C,
ARAP1, MADD, USP19, ZFYVE27, STAT5B, FAM8A1, RAB11FIP4, MPPE1, DMTN, ATP2A3, OPTN, GALNT12, NR1H2, LRCH4, SLC66A2, TMSB4X, FLOT2, DBNL, MKNK2, PNPLA2, PIK3IP1, MAX, RAB37, DTX4, BAG1,
ZBTB18, EGLN2, SMPD3, SH3BP5L, SNX1, TMEM50A, YPEL3, AKAP17A, MAU2, CDKN2B, UBL3, ZNF219, ST14, BTBD2, TBCC, SNX33, PHF1, CAMK2N1, ABTB1, ACSS1, ATG2A, FBRS, MBOAT7, KAT2B, NHSL3,
BCL2L2, CORO1B, RALB, ARFGAP2, CAPN5, BRPF3, SLC8B1, SLC22A23, OXER1, CAT, KRCC1, RNF10, MPND, IHH, SLC44A2, PPP2R5A, FRAT2, ARHGEF18, PADI2, SETD1B, ZFYVE28, H3P6, LIMK2, PPP6R2, IRF2,
CAMK2G, GBA2, GRIPAP1, MBP, MMP15, BTN3A1, CRAT, CHD3, TMEM37, CDC42BPG, PRR14, AL513122.2, TDP2, UBN1, TOM1L2, CNNM4, GRK2, CLSTN1, RETSAT, ZNF862, SEPTIN9, ALKBH7, SACK1E, WDR37, DCAF5,
C6orf89, MXD1, PBX2, ZNF768, GAK, DENND1A, C1orf21, ULK1, ENGASE, ABHD17A, PSAP, TYK2, OS9, CDK11A, RAB43, SLC35E2B, SEMA4G, PTPRJ, DGKD, ARHGAP45, ZNF524, HLA-B, MYO1D, NATD1, CANT1,
TRAK1, MAPK3, AGO4, PPM1A, GTPBP2, ULK3, PLCD1, FRAT1, MARF1, ATG16L2, AP5B1, PPM1B, CDK11B, IL13RA1, CREBL2, PLCD3, VIPR1, LYPD8, WWP2, PCDH1, MINDY1, CYP27A1, KIF3B, TNK2, IGBP1

Transcription factor: FOXO4 (forkhead box O4)
